fetal akinesia deformation sequence syndrome 1
Mus musculus, Alliance of Genome Resources disease annotations

A fetal akinesia deformation sequence that has material basis in homozygous or compound heterozygous mutation in the MUSK gene on chromosome 9q31.3.

Identifier: DOID:0111377
Synonyms: arthrogryposis multiplex congenita, pulmonary hypoplasia; Arthrogryposis multiplex congenita, pulmonary hypoplasia, cryptorchidism, and unusual ophthalmological findings; Arthrogryposis multiplex congenita with pulmonary hypoplasia; FADS1; Fetal Akinesia Deformation Sequence 1; Fetal akinesia sequence
Parent terms: is a autosomal recessive disease; is a fetal akinesia deformation sequence syndrome
Evidence codes: IEA electronic annotation

Associated genes (1):
- Musk (muscle, skeletal, receptor tyrosine kinase): implicated via orthology, IEA based on MUSK (Hsa)
